Organism: Homo sapiens
Source: Harmonizome dataset TargetScan Predicted Conserved microRNA Targets
Set type: microRNA
Association: target gene-microRNA associations predicted using conserved miRNA seed sequences
Measurement: association by computational motif search

Genes (107):
TGFB3, TOB2, EGFR, NCOA2, CASD1, RFC1, EWSR1, UQCC1, TCF7L2, ZFHX3, TTC28, RNF139, HDGFL3, SHOX2, FOXF1, MYLIP, TMX1, USF2, PDE4D, STAG2, SP2, LDLRAD4, STYX, ZMIZ1, ITPRID2,
EXOC5, REV1, CBLL1, RETREG1, NCBP1, IRS1, RBSN, ZSWIM6, ZFTA, PAPOLG, SATB2, TMEM167A, YLPM1, RREB1, ZNF652, BRWD3, RC3H1, INSIG2, MAP3K2, NXPE3, GRID1, CTNNA1, PITPNA, DDX17, APPBP2,
SEPTIN3, VAPA, ASTN1, LUC7L3, SGMS2, FGD6, SH3GLB1, CCNY, LIMS1, LOXL3, LIN7C, WNK3, NEGR1, CECR2, ASB7, VAMP1, HNRNPA3, RPS27L, NEDD4L, ATP2A2, PTPN12, USP25, PTGER4, GPCPD1, ZFAND5,
TASOR, CLOCK, RORA, PEG10, USP31, PLEKHG7, FRS2, HDAC4, EBF3, PACSIN1, NUFIP2, PPM1E, MAP3K13, GABBR2, RUNX1T1, PRKCE, ST18, ACVR2A, PHIP, NFIA, GJA3, SRSF3, ARHGEF12, HIPK2, INO80D,
ZDHHC22, SAMD4A, ONECUT2, LCOR, TMOD2, CNOT6L, TNRC6B

Gene set: hsa-miR-875-5p
Link: http://www.targetscan.org/cgi-bin/targetscan/vert_70/targetscan.cgi?mirg=hsa-miR-875-5p
